HOXA6 (homeobox A6)
Homo sapiens, ChEA3 tissue library, brain

Content: genes co-expressed with the factor in samples of this tissue

Co-expressed genes (300):
RP11-310E22.6, XKRYP4, XKRYP5, RP11-358N4.6, PARP4P1, RP11-56P9.11, COTL1P1, OR6C68, UGT2A2, RP1-276J11.2, BRD7P6, OR1AC1P, RP11-717A5.1, AC003973.1, AC016753.1, XKRY, RP11-287F9.1, BPIFC, RP1-107N3.1, XKRYP7, XXBAC-BPGBPG24O18.1, GAGE12B, CTB-88F18.3, TMEM114, MTHFD2P4,
AC007228.8, MTR, RP11-545J16.1, AC138517.6, AC016907.2, ATP5PBP4, OR51A8P, MTCO1P43, HOXC6, H2AP, MORF4L1P7, MICB, FAM90A6P, MTCO3P42, OR1B1, RP3-355L5.3, FXYD3, LRRC37A11P, RP11-93B21.1, LY6G6C, AC004066.2, RP11-11C20.1, ENPP7P7, AC084290.2, RP11-544M22.13,
HOXA5, NDUFB11P1, SLIT2, HSD17B13, RP11-146D12.5, MED28P8, GNAT3, HOXA13, DUSP13B, ABCD4, OR7E162P, RP13-1056D16.2, RP11-343C2.10, HMX2, RP11-368M16.5, LA16C-17H1.3, RP11-737F10.1, AC144568.4, RP11-65B23.5, FNTAP1, RP1-73A14.2, AC073065.3, FAM204CP, RP11-769N22.2, CA5A,
NECTIN4-AS1, CDH12, RP11-375N15.1, SLC10A5, CYP4F3, DUTP8, ATP1B1, AC104651.3, GARIN5A, ZDHHC5, MTCO1P47, RP11-96K14.1, CHCHD2P2, HPN, RP11-409O11.3, RP11-210N13.1, PLA2G2D, RP11-301G21.1, SEC14L3, IP6K2, RNF125, RP11-358D17.1, CTD-3006G17.2, AC068724.1, RP11-12M9.4,
RP11-341N2.5, PAX1, RP11-272L13.2, CICP18, CTC-338M12.13, CBY3, AP1M1, CHCHD2P8, ASB17, SETP16, PALM2AKAP2, RP11-1060J15.3, VPS37C, RP11-96J15.2, UBFD1P1, ADH7, FNDC9, SNX2P2, AC016712.1, USP17L15, HOXB6, STARD8, RP11-574M7.2, HOXB5, LY6G6E,
CTB-152G17.5, LILRB5, RAX2, NCR1, COX6CP12, HOXB3, RPL36P4, SPRY3, CTD-2020P22.1, ZNF836, TTC36, RP11-834C11.7, HOXC9, HSFX2, TIMCCP1, SKAP1, FBXL8, CKMT2, RP11-456P18.2, KCNJ5, EXOSC6, KLF7, HOXB8, NEFMP1, OLA1P2,
RP11-481H12.1, HNRNPA1L2, GPRASP3P1, RP4-701O16.5, USP17L8, RPL36AP13, GRAMD4P7, RP11-47I22.4, ZNF736P5Y, GREB1, KRTAP10-5, CCR4, RP11-12A20.12, DDX39B, GOLGA8O, CYB561A3, GLIS1, HPS4, TMSB4XP1, RP11-12A20.11, SPIB, PRR19, ZNF385D, FOLH1, RP11-403P14.1,
MICOS10P3, RP11-457M11.6, INTS6P1, ZNF750, ANKRD30BP1, HOXA3, TCP10L3, ASNSP1, HOXB7, RBP1, AC012362.3, RPS6KB2, HOXA7, HSPE1P8, TRIM60P17, RASSF6, RP11-478C6.4, ACTG1P12, QRSL1P1, RP11-467D10.2, AKR1B10P2, RPL7AP58, HNRNPA1P56, RP11-441M10.1, ZNF485,
NHP2P1, AC069542.1, RP11-17M15.2, FRG2B, ZNF398, PTCHD4, ISL2, AP000593.6, CCDC32, HNRNPLP2, MTCO1P3, RP1-131F15.2, HEXIM2, RAB6C, HOXB9, RPL35AP32, RP11-74M13.5, NRG1, AOC2, CTD-3066C23.1, FNDC11, AP001052.1, TERF1P4, RP11-434D2.11, LSMEM1,
BCL2L14, LY6G5C, HNRNPDLP1, METTL22, BRD7P1, ACTB, RP11-690D19.1, KCNH6, ERHP1, IFNA6, OR7E100P, GALNTL6, ANKRD20A9P, MNX1, KRT18P41, CMB9-14B22.1, SAR1B, SLC6A14, BDH2P1, S100A11P1, GJC3, RP11-411G7.2, ATP6V1G1P3, ABCA13, PHYHD1,
OR7C1, OBSCN-AS1, LRRC57, RP11-23J9.6, GIMAP2, DUX4L16, LARP1, RP11-444J21.2, VDAC1P6, TMSB4XP8, AC008074.1, SFMBT2, OR7E94P, BICRA, OR10AC1, PNLIPRP1, PDE4DIPP4, TRIM80P, FEM1A, CEACAMP10, AP5S1, CHAMP1, RTL10, USP17L16P, RP11-163O19.3,
TMEM239, RP11-231P20.2, CFAP20, AC011295.1, RP11-632K21.3, RP1-223H12.5, RP11-95I19.1, RP11-480G7.2, NGFR, SLC27A3, LRRC25, SCML4, CALR3, FAM156A, RP11-115C21.4, MTCO3P35, CHRNA3, STMN2, NOP14, RP11-794P6.2, ZNF200, RP5-890O15.3, RP11-129G17.2, HMGN1P38, RP11-638L3.2
